# 46 XX gonadal dysgenesis

Organism: Saccharomyces cerevisiae S288C
Source: Alliance of Genome Resources disease annotations
Evidence codes: IEA electronic annotation

A gonadal dysgenesis that is characterized by the lack of functional ovaries to induce puberty in an otherwise 46,XX female.

Associated genes (1):
- NUP84 (Nup84p): implicated via orthology, IEA based on Nup107 (Dme)

Further genes annotated to more specific terms (1):
- HOP2 (Hop2p)

Identifier: DOID:14450
Synonyms: Gonadal Dysgenesis, XX Type; Ovarian Dysgenesis; Pure Gonadal Dysgenesis, 46,XX; XXGD; XX Gonadal Dysgenesis
Parent terms: is a gonadal dysgenesis; is a 46, XX Disorders of Sex Development; is a Primary Ovarian Failure
Child terms with annotated genes: ovarian dysgenesis 3 (1); ovarian dysgenesis 6 (1)
